# face morphogenesis

Organism: Danio rerio
Source: FishEnrichr library Phenotype GeneRIF
Set type: genes linked to the term through PubMed papers that mention both

Genes (10):
wnt5b vegfaa wnt4 foxi1 wls slc1a2b gpc4 wnt9a gdf6a zic2a
